Organism: Homo sapiens
Source: Rat Genome Database disease ontology annotations
Evidence codes: EXP inferred from experiment; IAGP association of genotype and phenotype

Genes annotated directly (1):
- CFH: EXP from CTD; IAGP from ClinVar; IAGP from OMIM; 17 more

Disease: Complement Factor H Deficiency
Identifier: DOID:9005377
Synonyms: C3G1; C3 glomerulopathy 1; CFHD; CFH Deficiency; Factor H Deficiency
Parent terms: is a kidney disease
